NIPA2 (Homo sapiens): relations recorded in curated interaction databases

NIPA2 interacts with AK4 (BioGRID) [PMID 33961781]; FAM50B (BioGRID) [PMID 33961781]; FPR2 (IntAct/BioGRID) [PMID 28514442]; HTR2B (IntAct/BioGRID) [PMID 28298427]; MCTS1 (BioGRID) [PMID 33961781]; NAA50 (BioGRID) [PMID 33961781]; NIPAL1 (BioGRID) [PMID 33961781]; PNPO (BioGRID) [PMID 33961781]; RBM12 (BioGRID) [PMID 33961781]; RIGI (BioGRID) [PMID 32513696]; RMDN1 (BioGRID) [PMID 33961781]; SBDS (BioGRID) [PMID 33961781]; SYNGR2 (BioGRID) [PMID 33961781]; YIPF3 (IntAct/BioGRID) [PMID 28514442, 33961781]; YY1 (BioGRID) [PMID 33961781].